# hypogonadotropic hypogonadism

Organism: Xenopus tropicalis
Source: Alliance of Genome Resources disease annotations
Evidence codes: IEA electronic annotation

A hypogonadism characterized by a impaired signalling by gonadotrpin relasing hormone.

Associated genes (5):
- alk (ALK receptor tyrosine kinase): implicated via orthology, IEA based on Alk (Mmu)
- ndnf (neuron-derived neurotrophic factor): implicated via orthology, IEA based on NDNF (Hsa)
- nhlh2 (nescient helix-loop-helix 2): implicated via orthology, IEA based on NHLH2 (Hsa)
- nr5a1 (nuclear receptor subfamily 5 group A member 1): implicated via orthology, IEA based on Nr5a1 (Mmu)
- tcf12 (transcription factor 12 (HTF4, helix-loop-helix transcription factors 4)): implicated via orthology, IEA based on TCF12 (Hsa)

Further genes annotated to more specific terms (29):
- rnf216 (ring finger protein 216)
- tac3 (tachykinin precursor 3)
- dusp6 (dual specificity phosphatase 6)
- chd7 (chromodomain helicase DNA binding protein 7)
- sema3a (semaphorin 3A)
- fgfr1 (fibroblast growth factor receptor 1)
- kissr2 (G protein-coupled receptor 54)
- gnrhr (gonadotropin releasing hormone receptor)
- gnrhr2/nmi (type 2/nmI gonadotropin-releasing hormone receptor)
- il17rd (interleukin 17 receptor D)
- nsmf (NMDA receptor synaptonuclear signaling and neuronal migration factor)
- prok2 (prokineticin 2)
- gnrh1 (gonadotropin releasing hormone 1)
- pnpla7 (patatin-like phospholipase domain containing 7)
- spry4 (sprouty RTK signaling antagonist 4)
- anos1 (anosmin 1)
- fezf1 (FEZ family zinc finger 1)
- tacr3 (tachykinin receptor 3)
- lhb (luteinizing hormone subunit beta)
- wdr11 (WD repeat domain 11)
- hs6st1 (heparan sulfate 6-O-sulfotransferase 1)
- kiss1r (KISS1 receptor)
- flrt3 (fibronectin leucine rich transmembrane protein 3)
- sox10 (SRY-box 10)
- kiss1 (kisspeptin)
- prokr1 (prokineticin receptor 1)
- fshb (follicle stimulating hormone subunit beta)
- fgf8 (fibroblast growth factor 8)
- pnpla6 (patatin like phospholipase domain containing 6)

Identifier: DOID:0090070
Synonyms: CONGENITAL HYPOGONADOTROPIC HYPOGONADISM; congenital idiopathic hypogonadotropic hypogonadism; hypogonadotropic hypogonadism with or without anosmia; hypogonadotropism; isolated congenital gonadotropin deficiency
Parent terms: is a hypogonadism
Child terms with annotated genes: hypogonadotropic hypogonadism 11 with or without anosmia (1); hypogonadotropic hypogonadism 12 with or without anosmia (1); hypogonadotropic hypogonadism 13 with or without anosmia (1); hypogonadotropic hypogonadism 8 with or without anosmia (2); hypogonadotropic hypogonadism 15 with or without anosmia (1); hypogonadotropic hypogonadism 18 with or without anosmia (1); hypogonadotropic hypogonadism 7 with or without anosmia (4); hypogonadotropic hypogonadism 17 with or without anosmia (1); hypogonadotropic hypogonadism 16 with or without anosmia (1); hypogonadotropic hypogonadism 22 with or without anosmia (1); hypogonadotropic hypogonadism 2 with or without anosmia (1); hypogonadotropic hypogonadism 5 with or without anosmia (1); hypogonadotropic hypogonadism 9 with or without anosmia (1); hypogonadotropic hypogonadism 6 with or without anosmia (1); hypogonadotropic hypogonadism 14 with or without anosmia (1); hypogonadotropic hypogonadism 24 without anosmia (1); hypogonadotropic hypogonadism 10 with or without anosmia (1); hypogonadotropic hypogonadism 19 with or without anosmia (1); hypogonadotropic hypogonadism 23 with or without anosmia (1); hypogonadotropic hypogonadism 21 with or without anosmia (1); Gordon Holmes syndrome (3); Kallmann syndrome (7)
